Organism: Saccharomyces cerevisiae S288C
Source: Gene Ontology annotations
Aspect: biological process
Evidence codes: IBA biological aspect of ancestor; IDA direct assay; IEA electronic annotation; IGI genetic interaction; IMP mutant phenotype; IPI physical interaction; NAS non-traceable author statement

Genes annotated directly (34):
- BIM1 (microtubule-binding protein BIM1): involved in, IGI with CTF8 PMID:14742714; IMP PMID:14742714
- CHL1 (DNA helicase): involved in, IGI with CTF8 PMID:14742714; IMP PMID:14742714; IGI with ECO1 PMID:15020404; IGI with CTF18 PMID:15020404; 5 more
- CSM3 (Csm3p): involved in, IGI with CTF8 PMID:14742714; IMP PMID:14742714; IGI with DCC1 PMID:17483413; IGI with MRC1 PMID:17483413; 3 more
- CTF18 (Ctf18p): involved in, IMP PMID:11287619; IMP PMID:11389843; NAS PMID:11389843; IGI with CSM3 PMID:17483413
- CTF4 (chromatin-binding protein CTF4): involved in, IMP PMID:11287619; IGI with CTF8 PMID:14742714; IGI with CTF8 PMID:17483413; NAS PMID:27397686
- CTF8 (Ctf8p): involved in, IGI with SMC1 PMID:11389843; IGI with ECO1 PMID:11389843; IGI with MCD1 PMID:11389843; IGI with SCC2 PMID:11389843; 8 more
- DCC1 (Dcc1p): involved in, IMP PMID:11389843; NAS PMID:11389843; IGI with CSM3 PMID:17483413; IEA
- ECO1 (Eco1p): involved in, IBA
- ELG1 (Elg1p): involved in, IGI with CTF18 PMID:19430531; IMP PMID:19430531
- ESC2 (Esc2p): involved in, IGI with MRC1 PMID:18757937; IMP PMID:18757937
- GPN3 (putative signal sequence-binding GTPase GPN3): involved in, IMP PMID:23324351
- IRR1 (cohesin subunit IRR1): involved in, IMP PMID:9990856
- KAR3 (Kar3p): involved in, IGI with CTF8 PMID:14742714; IMP PMID:14742714
- MCD1 (kleisin alpha): involved in, IBA
- MPS3 (Mps3p): involved in, IMP PMID:15355977
- MRC1 (chromatin-modulating protein MRC1): involved in, IGI with CSM3 PMID:17483413; IGI with TOF1 PMID:17483413; IGI with CHL1 PMID:17483413; IMP PMID:17483413
- NAT5 (peptide alpha-N-acetyltransferase subunit NAT5): involved in, IBA
- NPA3 (GTPase NPA3): involved in, IMP PMID:21532343
- PDS5: involved in, IMP PMID:11062262; IMP PMID:14623866; IEA; IBA
- POL2 (DNA polymerase epsilon catalytic subunit): involved in, IMP PMID:12665575
- POL30 (proliferating cell nuclear antigen): involved in, IGI with ECO1 PMID:16934511; IPI with ECO1 PMID:16934511
- RAD30 (DNA-directed DNA polymerase eta): involved in, IMP PMID:23326240; IEA
- RAD61 (Rad61p): involved in, IGI with ECO1 PMID:18653893
- RFC2 (replication factor C subunit 2): involved in, NAS PMID:11389843
- RFC3 (replication factor C subunit 3): involved in, NAS PMID:11389843
- RFC4 (replication factor C subunit 4): involved in, NAS PMID:11389843
- RFC5 (replication factor C subunit 5): involved in, NAS PMID:11389843
- SCC2 (cohesin-loading factor complex subunit SCC2): involved in, IDA PMID:25173104
- SCC4 (cohesin-loading factor complex subunit SCC4): involved in, IMP PMID:10882066; IEA
- SMC1 (cohesin subunit SMC1): involved in, IGI with CDC16 PMID:9335333
- SMC3 (cohesin subunit SMC3): involved in, IGI with CDC16 PMID:9335333; IBA
- TOF1 (Tof1p): involved in, IGI with CTF8 PMID:14742714; IMP PMID:14742714; IGI with MRC1 PMID:17483413; IGI with CTF8 PMID:17483413; 1 more
- TOP3 (DNA topoisomerase 3): involved in, IMP PMID:17571075
- VIK1 (Vik1p): involved in, IGI with CTF8 PMID:14742714; IMP PMID:14742714

Complexes and other annotated entities (2):
- CHL1-CTF4 complex: involved in, NAS PMID:27397686
- DNA replication factor C complex, CTF18 variant: involved in, NAS PMID:11389843

Further genes annotated to more specific terms (10):
CTF3 MCM21 MCM22 GPN2 CHL4 IML3 CTF19 MCM16 AFT1 SRC1

GO term: mitotic sister chromatid cohesion
The cell cycle process in which the sister chromatids of a replicated chromosome are joined along the entire length of the chromosome, from their formation in S phase through metaphase during a mitotic cell cycle. This cohesion cycle is critical for high fidelity chromosome transmission.
Identifier: GO:0007064
Parent terms: is a sister chromatid cohesion
Child terms with annotated genes: establishment of mitotic sister chromatid cohesion (20); maintenance of mitotic sister chromatid cohesion (1)
